pancreatic juice
Homo sapiens, Enrichr library Tissue Protein Expression from ProteomicsDB

Set type: proteins with high abundance in a cell line or tissue by mass spectrometry
Resource: https://www.proteomicsdb.org/

Genes (301):
ABCG4 ABTB1 ADAM8 ADAMTS16 ADGRE3 ADRA2A AKR1C4 ANKH ANKRD18B ANKRD7 ANO8 AP4B1 ARHGAP24 ARHGDIG ATG16L2 ATP13A5 ATP6V1E2 AURKAIP1 BCL6 BCL7A C12orf43 C17orf100 C20orf202 C6orf132 CATSPER2
CCDC28A CCDC86 CCKBR CCL20 CCNDBP1 CCNYL2 CD37 CD8B CDC25A CDC26 CDKL3 CELA2A CELA3A CFAP73 CHST2 CLDN23 CLEC4E CLPS CLVS1 COL11A1 COL19A1 COPS9 CSGALNACT2 CTRB2 CTRC
CTRL CUZD1 CXCL10 CYP1A2 CYP1B1 CYTIP DBP DEFB119 DISP2 DLL4 DMAC2 DTL DUSP2 DUSP6 DZIP1L EIF3C ENTR1 ERCC5 ERP27 ETFBKMT EVX1 FAAP20 FAM13B FAM171A1 FAM171B
FAM219A FBXO43 FCRLB FLRT1 FOXA1 FOXN3 FOXO4 FRS3 FSHR GABRD GEMIN7 GEMIN8 GK5 GNLY GPATCH3 GPBP1L1 GPR161 GPR34 GPX5 GRB10 GSC GSTA5 H3-3A HAP1 HCRTR2
HLA-DOA HOXB6 HRES1 IGSF9B IL12RB2 INAVA INO80B INPP5E INSIG2 INSYN1 IRF2 JAML JKAMP KATNIP KCNS3 KIF18B KLF12 KLF9 KRT32 L3MBTL3 LAMP5 LAPTM5 LAT LAT2 LCOR
LIN28A LIN52 LINC02877 LLPH LMLN LRRC37A LRRC49 LTAP1 LTV1 LY6G5B LYPD1 MAFK MAP4K4 MDH1B MED10 MED21 MEF2C MEFV MEGF6 METTL22 MLC1 MON1A MPHOSPH6 MPP4 MRPL35
MS4A1 MSI1 MSL3 MT1A MYBL2 MYOZ1 NACAD NEIL1 NEK6 NFAT5 NNAT NPFFR1 NXT1 OR5M8 OR8B8 P2RY2 PABIR1 PACRGL PALB2 PANX3 PARD6A PARL PCGF2 PDC PHACTR1
PHC1 PHF1 PIH1D2 PILRA PIPSL PKD2L1 PKNOX2 PNLIPRP1 PNLIPRP2 POTEF POU2AF1 PPM1J PPP1R35 PRR18 PSEN2 PTPN21 R3HDM4 RAB5IF RBM4B RCOR2 RDH8 RFFL RGL3 RHBDF1 RIMS2
RIOK1 RNF180 RPL22L1 RPL37 RTL6 RTP4 RUNDC3B RUNX3 SAGE1 SCIMP SCRT1 SELENON SETD5 SGMS2 SH2B2 SHC3 SHE SLAMF7 SLAMF8 SLC1A6 SLC25A16 SLC25A51 SLC25A52 SLC33A2 SLC35G2
SLC38A5 SLC5A4 SLC66A1 SLC6A15 SMN1 SNAI1 SNRPB SPI1 SPRY2 SPRY4 ST3GAL2 SURF2 SUSD3 SYBU SYT2 SYTL3 TAF13 TAF6L TBP TBX2 TCL1A TIMM23 TMC6 TMCC1 TMEM105
TMEM120B TMEM128 TMEM186 TMEM200A TMEM26 TMEM39A TMEM54 TMEM72 TNFRSF17 TP53TG5 TPGS1 TRIM61 TYROBP UBTD2 UNC50 USP21 UTP11 UTY VANGL2 VASH1 WDR55 WDR89 XAGE2 XKR4 XPR1
YJU2B ZBED4 ZCCHC3 ZFP64 ZMAT1 ZMIZ2 ZNF284 ZNF320 ZNF366 ZNF382 ZNF407 ZNF414 ZNF423 ZNF467 ZNF503 ZNF513 ZNF544 ZNF551 ZNF580 ZNF611 ZNF614 ZNF652 ZNF668 ZNF729 ZNF831
ZSCAN21
